Vacuolar myopathy
Homo sapiens, Enrichr library DisGeNET

Set type: genes associated with a disease
Resource: https://www.disgenet.org

Genes (13):
TRIM32, ATG7, VMA21, SQSTM1, GNE, DES, CASQ1, VCP, PIK3R4, LAMP2, HSPB8, CLN3, DNAJB6
